positive regulation of phosphorylation
Candida tropicalis MYA-3404, Gene Ontology annotations

Any process that activates or increases the frequency, rate or extent of addition of phosphate groups to a molecule.

Identifier: GO:0042327
Synonyms: up regulation of phosphorylation; up-regulation of phosphorylation; upregulation of phosphorylation
Parent terms: is a regulation of phosphorylation; is a positive regulation of phosphate metabolic process
Regulates: positively regulates phosphorylation
Aspect: biological process
Evidence codes: IEA electronic annotation

Genes annotated directly (1):
- CTRG_03079 (uncharacterized protein): acts upstream of or within, IEA
